Organism: Rattus norvegicus
Source: Gene Ontology annotations
Aspect: biological process
Further genes annotated only to more specific terms: 648
Evidence codes: IEA electronic annotation; IMP mutant phenotype; ISO sequence orthology

Genes annotated directly (1):
- Tcf21 (transcription factor 21): involved in, IMP PMID:11804032

Genes annotated directly: involved in, IEA (9):
Aldh1a3, Gli1, Gli2, Gli3, Mst1, Stat5a, Stat5b, Stat6, Tgfb1

Genes annotated directly: acts upstream of or within, ISO (6):
Ahr Cckbr Hrh2 Ikzf1 Prop1 Rarg

GO term: gland development
The process whose specific outcome is the progression of a gland over time, from its formation to the mature structure. A gland is an organ specialised for secretion.
Identifier: GO:0048732
Parent terms: is a animal organ development
Child terms with annotated genes: liver development (269); salivary gland development (50); pituitary gland development (49); neurohypophysis development (2); gland morphogenesis (130); adrenal gland development (42); prostate gland development (55); thyroid gland development (35); mammary gland development (193); exocrine pancreas development (11); lacrimal gland development (8); thymus development (64); sebaceous gland development (13); parathyroid gland development (8); sweat gland development (1); seminal vesicle development (3); trachea gland development (3); Harderian gland development (5); uterine gland development (1)
